# srpk1

Organism: Homo sapiens
Source: Harmonizome dataset GeneRIF Biological Term Annotations
Set type: biological term
Association: gene-biological term associations from literature-supported statements describing functions of genes
Measurement: association by literature curation

SRSF protein kinase 1. This gene encodes a serine/arginine protein kinase specific for the SR (serine/arginine-rich domain) family of splicing factors. The protein localizes to the nucleus and the cytoplasm. It is thought to play a role in regulation of both constitutive and alternative splicing by regulating intracellular localization of splicing factors. Alternative splicing of this gene results in multiple transcript variants. Additional alternatively spliced transcript variants have been described for this gene, but their full length nature have not been determined.[provided by RefSeq, Jul 2010] (NCBI Entrez Gene Database, 6732)

Genes (10):
- SRPK1 (SRSF protein kinase 1)
- MIR93 (microRNA 93)
- VEGFA (vascular endothelial growth factor A)
- SRPK2 (SRSF protein kinase 2)
- WT1 (WT1 transcription factor)
- KAT5 (lysine acetyltransferase 5)
- ALYREF (Aly/REF export factor)
- VEGFB (vascular endothelial growth factor B)
- SRSF1 (serine and arginine rich splicing factor 1)
- CLK1 (CDC like kinase 1)
